Gene set: Absent Ductus Venosus Valve MP:0013876
Species: Mus musculus
Database: Enrichr library MGI Mammalian Phenotype Level 4 2024
Set type: genes associated with a phenotype
Resource: http://www.informatics.jax.org/

Genes (26):
- Actn4 (actinin alpha 4)
- Adamts3 (ADAM metallopeptidase with thrombospondin type 1 motif 3)
- Adcy9 (adenylate cyclase 9)
- Anks6 (ankyrin repeat and sterile alpha motif domain containing 6)
- Atg16l1 (autophagy related 16 like 1)
- Atp11a (ATPase, class VI, type 11A)
- Chtop (chromatin target of PRMT1)
- Col4a2 (collagen, type IV, alpha 2)
- Coro1c (coronin, actin binding protein 1C)
- Crim1 (cysteine rich transmembrane BMP regulator 1)
- Ehbp1l1 (EH domain binding protein 1-like 1)
- Flvcr2 (feline leukemia virus subgroup C cellular receptor 2)
- H13 (histocompatibility 13)
- Hmgxb3 (HMG box domain containing 3)
- MORC2
- Nsun2 (NOL1/NOP2/Sun domain family member 2)
- Pth1r (parathyroid hormone 1 receptor)
- Rpgrip1l (Rpgrip1-like)
- Setd5 (SET domain containing 5)
- Sh3pxd2a (SH3 and PX domains 2A)
- Ssr2 (signal sequence receptor, beta)
- Tcf7l2 (transcription factor 7 like 2, T cell specific, HMG box)
- Tent5c (terminal nucleotidyltransferase 5C)
- Traf6 (TNF receptor-associated factor 6)
- Trappc9 (trafficking protein particle complex 9)
- Tulp4 (TUB like protein 4)
